Organism: Homo sapiens
Source: Orphanet rare diseases and associated genes

Associated genes (5):
- BAP1 (BRCA1 associated deubiquitinase 1): disease-causing somatic mutation(s), PMID:21051595 | disease-causing germline mutation(s), PMID:21941004
- GNAQ (G protein subunit alpha q): disease-causing somatic mutation(s), PMID:21083380 PMID:23714557
- GNA11 (G protein subunit alpha 11): disease-causing somatic mutation(s), PMID:21083380 PMID:23714557
- CYSLTR2 (cysteinyl leukotriene receptor 2): disease-causing somatic mutation(s), PMID:27089179
- SF3B1 (splicing factor 3b subunit 1): biomarker tested, PMID:23861464 PMID:23714557

Disease: Iris melanoma
Identifier: ORPHA:723195
